negative regulation of histone acetylation (GO:0035067)
Rattus norvegicus, miEAA, GO Annotations indirect mature

microRNAs (1):
rno-miR-203a-3p
